# PD233777

Organism: Homo sapiens
Source: Probes & Drugs

Targets (6):
- ESR1 (estrogen receptor 1): biochemical pActivity 4.57
- ESR2 (estrogen receptor 2): biochemical pActivity 5.31
- FTL (ferritin light chain): biochemical pActivity 4.5
- KMT2A (lysine methyltransferase 2A): biochemical pActivity 4.75
- MEN1 (menin 1): biochemical pActivity 4.75
- RORC (RAR related orphan receptor C): biochemical pActivity 4.45
